Organism: Homo sapiens
Source: miEAA, miRWalk Pathways mature

microRNAs (23):
hsa-let-7c-5p, hsa-miR-1-3p, hsa-miR-122-5p, hsa-miR-124-3p, hsa-miR-125b-5p, hsa-miR-128-3p, hsa-miR-155-5p, hsa-miR-15b-5p, hsa-miR-16-5p, hsa-miR-18a-5p, hsa-miR-204-5p, hsa-miR-20a-5p, hsa-miR-221-3p, hsa-miR-26b-5p, hsa-miR-324-3p, hsa-miR-335-5p, hsa-miR-34a-5p, hsa-miR-484, hsa-miR-615-3p, hsa-miR-760, hsa-miR-92a-3p, hsa-miR-96-5p, hsa-miR-98-5p

microRNA set: hsa00533 Keratan sulfate biosynthesis
